# MTF2 20144788 ChIP-Seq MESCs Mouse

Organism: Mus musculus
Source: Enrichr library ChEA 2022
Set type: target genes near binding peaks of a transcription factor in ChIP experiments
Resource: https://maayanlab.cloud/chea3/

Genes (2488):
Grp, Aaas, Aard, Aatf, Aatk, Abcb4, Abcb8, Abcc3, Abcc8, Abcg4, Abhd10, Abhd3, Abhd5, Abhd8, Ablim3, Abtb2, Acad11, Acan, Ace, Ache, Ccr10, Ccr9, Ackr5, Acot1, Acot6, Acr,
Acss1, Actr5, Acvr1, Acvr1c, Acvrl1, Adad1, Adam11, Adam12, Adam22, Adam33, Adamts15, Adamts17, Adamts18, Adamts19, Adamts2, Adamts20, Adamts3, Adamts1, Adamts5, Adamts7, Adamts8, Adamtsl5, Adcy1, Adcy2, Adcy3, Adcy5,
Adcy6, Adcy7, Adcy8, Adcy9, Adcyap1r1, Add3, Adhfe1, Adm, Adora1, Adora2a, Adra1a, Adra1b, Adra1d, Adra2a, Adra2b, Adra2c, Adrb1, Aebp1, Afap1l1, Afap1l2, Aff1, Aff2, Agpat3, Ahcy, Ahnak,
Ajap1, Ak5, Akap13, Akt1, Akt1s1, Alcam, Aldh1a2, Aldh1a3, Aldh5a1, Alg3, Alk, Aloxe3, Alx1, Alx3, Alx4, Amfr, Amigo1, Amigo2, Amn, Ampd3, Ank1, Ankrd10, Ankrd13b, Ankrd13d, Ankrd27,
Ankrd34a, Ankrd34b, Ankrd44, Ankrd53, Anks6, Anpep, Antxr1, Antxr2, Ap1g2, Apba1, Apba2, Apba3, Apbb1ip, Apbb2, Apcdd1, Apln, Aplp2, Apold1, App, Aqp3, Aqp5, Aqp6, Ar, Areg, Arfgef1,
Arg2, Arhgap20, Arhgap10, Arhgap24, Arhgap26, Arhgap29, Arhgap6, Arhgap9, Arhgdig, Arhgef10l, Arhgef15, Arhgef17, Arhgef7, Arid3a, Arid3c, Arl4c, Arnt2, Arrb1, Arsb, Arsi, Dok1, Arx, Ascl1, Ascl2, Bnc1,
Ass1, Astl, Astn1, Astn2, Atad2b, Atf3, Atoh1, Atoh7, Atoh8, Atp10a, Atp11a, Atp12a, Atp1a3, Atp1b2, Atp2a3, Atp2b1, Atp2b2, Atp2b3, Atp6v1c2, Atp8b1, Atxn1, Aven, Avp, Avpr1a, Axin2,
B2m, B3galnt1, B3galt5, B3gat2, B3gnt5, B4galnt1, B4galnt2, B4galnt4, B4galt4, Bace2, Bach2, Bad, Bahcc1, Bahd1, Baiap2, Baiap2l1, Barhl1, Barhl2, Barx1, Barx2, Batf3, Baz1a, Bbc3, Bbx, Bcan,
Bcl11a, Bcl11b, Bcl2, Bcl2l11, Bcl6, Bcor, Bcorl1, Bcr, Bdnf, Bdp1, Bfsp1, Bhmt2, Bicc1, Bik, Bin1, Bloc1s1, Blvrb, Bmi1, Bmp1, Bmp2, Bmp3, Bmp4, Bmp6, Bmp7, Bmp8b,
Bmper, Bmpr2, Bnc2, Boc, Boll, Brsk2, Bsn, Bsx, Btaf1, Btn1a1, Bub3, C1ql1, C1ql2, C1ql3, C1ql4, C1qtnf4, C2cd2l, Cables1, Cabp7, Cachd1, Cacna1a, Cacna1d, Cacna1e, Cacna1g, Cacna1h,
Cacna1i, Cacna1s, Cacna2d1, Cacna2d2, Cacna2d3, Cacnb2, Cacnb4, Cacng2, Cacng4, Cadm1, Cadm2, Cadm3, Cadps, Cadps2, Calcr, Caln1, Camk1d, Camk2b, Camk2d, Camk2n1, Camk2n2, Camk4, Camkk1, Cap2, Capn2,
Card10, Caskin1, Casp7, Casp8, Casr, Casz1, Cav1, Cav2, Cbfa2t3, Cbln1, Cbln2, Cbln4, Cbr3, Cbx4, Cbx8, Ccbe1, Ccdc3, Ccdc69, Ccdc85a, Ccdc92, Ccin, Cckbr, Ccnd2, Ccno, Cd109,
Cd14, Cd248, Cd302, Cd34, Cd70, Cd83, Cdc14a, Cdc14b, Cdc42ep1, Cdc42ep3, Cdc42se2, Cdc50b, Cdh11, Cdh13, Cdh16, Cdh2, Cdh20, Cdh22, Cdh3, Cdh4, Cdh6, Cdh7, Cdh8, Cdk10, Cdk5r2,
Cdk6, Cdk8, Cdkn1c, Cdkn2a, Cdkn2c, Cdx1, Cdx2, Cebpa, Cebpb, Cebpd, Celsr1, Celsr2, Cerk, Cftr, Cgnl1, Cgrrf1, Ch25h, Chat, Chd3, Chd5, Chd7, Chmp2a, Chpt1, Chrd, Chrdl2,
Chrm1, Chrm3, Chrna1, Chrna3, Chrna4, Chrna5, Chrnb1, Chrnd, Chst11, Chst2, Chst3, Chst7, Chst8, Chsy1, Chsy3, Cidea, Cideb, Cilp2, Cited1, Cited4, Ciz1, Clcf1, Cldn10, Cldn23, Cldn3,
Cldn5, Clec2l, Clgn, Clic6, Clip1, Clip4, Clrn3, Clstn1, Clstn2, Cmtm4, Cmtm8, Cnih3, Cnksr2, Cnnm1, Cnnm3, Cnnm4, Cnot6l, Cnr1, Cnrip1, Cntln, Cntn4, Cntnap1, Cntrob, Coasy, Cobll1,
Coch, Col12a1, Col13a1, Col14a1, Col15a1, Col19a1, Col23a1, Col24a1, Col25a1, Col27a1, Col2a1, Col4a1, Col4a2, Col4a3, Col4a4, Col5a1, Col8a2, Col9a3, Colec12, Commd3, Comp, Cops3, Corin, Coro2b, Coro6,
Cox19, Cpe, Cpeb1, Cpeb2, Cpm, Cpne2, Cpne5, Cpne7, Cpne8, Crabp1, Creg1, Creg2, Crhbp, Crhr1, Crim1, Crlf1, Crmp1, Crtac1, Crtc3, Cryba2, Csf1, Csgalnact1, Csmd1, Csmd3, Csnk1e,
Csnk2a1, Csrnp2, Ctdspl, Ctnnd2, Cttnbp2, Cuedc1, Cux1, Cxcl1, Cxcl12, Cxcl14, Cxcl16, Cxcl5, Cxcr4, Cxxc4, Cyb5r4, Cybrd1, Cyfip2, Cygb, Cyp1b1, Cyp24a1, Cyp26a1, Cyp26b1, Cyp26c1, Cyp46a1, Cyp4b1,
Cys1, Daam2, Dab1, Dab2, Dach1, Dact1, Dagla, Dapk1, Dbndd2, Dbx1, Dcbld1, Dclk1, Dclk3, Dctn3, Ddah1, Ddit4l, Ddn, Def8, Degs2, Dennd2d, Des, Dgat1, Dgat2, Dgkg, Dgkh,
Dgki, Dgkk, Dgkz, Dhh, Dhrs3, Hrh2, Dio3, Diras2, Dkk1, Dkk2, Dleu7, Dlgap2, Dlgap3, Dlk1, Dlk2, Dll1, Dll4, Dlx1, Dlx2, Dlx3, Dlx4, Dlx5, Dlx6, Dmbx1, Dmgdh,
Dmrt1, Dmrt2, Dmrt3, Dmrta1, Dmrta2, Dnaja4, Dnajc22, Dner, Dnm1, Dnmt3a, Doc2b, Dock10, Dock3, Dock8, Dok6, Dok7, Donson, Dpagt1, Dpf3, Dph1, Dpp10, Dpp4, Dpp6, Dpysl4, Drc2,
Drd4, Drd5, Dscam, Dscaml1, Dsp, Dtx1, Dtx4, Duox2, Duoxa2, Dusp15, Dusp2, Dusp26, Dusp4, Dusp5, Dusp7, Dusp8, Dusp9, Dync1i1, Dyrk2, Dysf, Dzip1l, E2f6, Ebf1, Ebf2, Ebf4,
Ece2, Ecel1, Edaradd, Edem1, Edil3, Edn3, Ednra, Ednrb, Eef1d, Efhd1, Efna1, Efna3, Efna5, Efnb1, Efnb2, Efr3b, Egflam, Egfr, Egln1, Egr1, Egr2, Egr3, Egr4, Eid1, Eid2,
Eif4e3, Eif5, Eif5a2, Elac1, Elfn1, Elfn2, Elmod1, Elovl4, Elovl7, Emid1, Emilin2, Emilin3, Eml1, Eml3, Emp2, Emx1, Emx2, En1, En2, Endod1, Enox1, Enpp1, Eomes, Epas1, Hlf, Epb41l1, Nbl1,
Epb41l3, Epb41l4b, Epha3, Epha4, Epha5, Epha6, Epha7, Epha8, Ephb1, Ephb2, Eps15, Erbb2, Erbb4, Ereg, Erich1, Espn, Esrra, Esx1, Etnk2, Etv3, Etv4, Evx1, Evx2, Extl1, Eya1,
Eya4, Fa2h, Faah, Fads3, Faf1, Far2, Farp1, Fat4, Fbln5, Fbln7, Fbn1, Fbn2, Fbp1, Fbxl15, Fbxl7, Fbxl8, Fbxo16, Fbxo32, Fbxo39, Fbxo41, Fbxo44, Fbxw4, Fermt1, Fev, Fezf2, Fgd5,
Fgf11, Fgf12, Fgf13, Fgf14, Fgf16, Fgf18, Fgf2, Fgf20, Fgf3, Fgf5, Fgf8, Fgf9, Fgfbp3, Fgfr2, Fgfr3, Fgfr4, Fhdc1, Fhl2, Fhod1, Fhod3, Fibcd1, Ficd, Fign, Fjx1, Fkbp1a,
Fli1, Flnc, Flrt2, Flt1, Flt3, Flt4, Fmnl1, Fndc3b, Fndc4, Fndc5, Fosl1, Fosl2, Foxa1, Foxa2, Foxb1, Foxb2, Foxc1, Foxc2, Foxd1, Foxd2, Foxd3, Foxd4, Foxe1, Foxe3, Foxf2,
Foxg1, Foxi2, Foxj2, Foxl1, Foxl2, Foxo1, Foxo6, Foxp2, Foxq1, Foxs1, Fras1, Frat1, Frem2, Frmd3, Frmd6, Frmpd1, Fryl, Frzb, Fscn1, Fsd1l, Fsd2, Fst, Fstl4, Ftcd, Furin,
Fut4, Fxyd1, Fxyd5, Fxyd7, Fzd1, Fzd10, Fzd2, Fzd3, Fzd4, Fzd6, Fzd8, Fzd9, Gab1, Gab2, Gabbr2, Gabra1, Gabra2, Gabra4, Gabra5, Gabrb1, Gabrd, Gabrg3, Gad1, Gad2, Gadd45g,
Galnt10, Galnt12, Galnt13, Galnt14, Galnt3, Galnt6, Galnt7, Galr1, Galr2, Gas1, Gas2l1, Gas2l2, Gas6, Gata2, Gata3, Gata4, Gata5, Gata6, Gatm, Gbf1, Gbx1, Gbx2, Gcat, Gcgr, Gch1,
Gchfr, Gdf10, Gdf6, Gdf7, Gdnf, Gdpd1, Gdpd5, Gemin7, Gfi1, Gfod1, Gfra1, Gfra2, Gfra3, Gfra4, Ghr, Ghsr, Gipc2, Gipc3, Git1, Gja3, Gjb2, Gjb6, Gjd2, Gjd3, Gkap1,
Glcci1, Gldn, Gli3, Glis1, Glis3, Glra1, Glrb, Gmfb, Gna14, Gnai1, Gnal, Gnaq, Gnas, Gnat1, Gng10, Gng11, Gng12, Gng4, Gng8, Golga4, Golim4, Gp1bb, Gp5, Gpc1, Gpc5,
Gpc6, Gpld1, Gpm6b, Gpr101, Gpr108, Gpr12, Gpr135, Gpr142, Gpr146, Gpr149, Gpr150, Gpr156, Gpr158, Gpr176, Gpr179, Gpr26, Gpr27, Gpr37, Gpr45, Gpr50, Gpr6, Gpr63, Gpr83, Gpr84, Gpr88,
Gprc5b, Gprc5c, Gprin1, Gramd1b, Grb10, Grb14, Greb1, Grem1, Grem2, Gria2, Gria4, Grid1, Grid2, Grik1, Grik2, Grik3, Grin2a, Grin2b, Grin2c, Grin3a, Grip1, Grm1, Grm3, Grm4, Grm7,
Grm8, Grwd1, Gsc, Gse1, Gsg1l, Gsn, Gsx1, Gsx2, Ngb, Guca1a, Gypc, Habp4, Hand1, Hand2, Hapln4, Has3, Hbegf, Hcn1, Hcn2, Hcn4, Hcrtr2, Hdac7, Hectd2, Hecw2, Heg1,
Helt, Hes2, Hes5, Hes6, Hes7, Hey2, Heyl, Hgsnat, Hhat, Hhex, Hhip, Hhipl1, Hic1, Hip1r, Hipk2, Hipk3, Hivep1, Hivep2, Hivep3, Hlx, Hmcn2, Hmga2, Hmgb3, Hmgn3, Hmx1,
Hmx2, Hmx3, Hnf1b, Cpd, Homer2, Hoxa1, Hoxa10, Hoxa11, Hoxa13, Hoxa2, Hoxa3, Hoxa4, Hoxa5, Hoxa6, Hoxa7, Hoxa9, Hoxb1, Hoxb13, Hoxb2, Hoxb3, Hoxb4, Hoxb5, Hoxb6, Hoxb7, Hoxb8, Hoxb9,
Hoxc10, Hoxc11, Hoxc12, Hoxc13, Hoxc4, Hoxc5, Hoxc6, Hoxc8, Hoxc9, Hoxd1, Hoxd10, Hoxd11, Hoxd12, Hoxd13, Hoxd3, Hoxd4, Hoxd8, Hoxd9, Hpcal1, Hpn, Hps4, Hpse, Hr, Hrh1, Hrh3,
Hrk, Hs1bp3, Hs2st1, Hs3st1, Hs3st2, Hs3st3a1, Hs3st3b1, Hs3st5, Hs3st6, Hs6st2, Hs6st3, Hsd17b1, Hsf4, Hsf5, Hspa1b, Hspa2, Hspa4l, Htr1a, Htr1b, Htr1d, Htr1f, Htr2c, Htr4, Htr6, Htr7,
Htra1, Htra3, Htra4, Hunk, Ica1, Ica1l, Icam5, Id2, Id4, Ier5, Ifih1, Ift172, Igf1r, Igf2, Igf2bp2, Imp3, Igf2r, Igfbp3, Igfbp4, Igfbp5, Igfbp6, Igfbp7, Igfbpl1, Igsf21, Ihh,
Ikzf1, Ikzf3, Il10rb, Il13, Il15ra, Il17ra, Il1rapl2, Il1rl2, Il20ra, Il7, Ilf2, Impdh1, Ina, Inha, Inhba, Inhbb, Insl3, Insm1, Insm2, Insrr, Intu, Iqcf3, Iqsec2, Irak3, Irf2,
Irf4, Irf5, Irf8, Irs1, Irs4, Irx1, Irx2, Irx3, Irx4, Irx5, Irx6, Isg15, Isl1, Isl2, Islr2, Isoc1, Itga1, Itga11, Itga3, Itga7, Itga9, Itgb3, Itgb4, Itgb8, Itpka,
Itpkb, Itpr2, Jag1, Jak2, Jam3, Jazf1, Jdp2, Josd2, Jph1, Jph3, Jph4, Jun, Jund, Kank4, Kazald1, Kbtbd2, Kcna1, Kcna2, Kcna3, Kcna6, Kcna7, Kcnab3, Kcnb1, Kcnc1, Kcnc2,
Kcnc4, Kcnd2, Kcnd3, Kcnf1, Kcng3, Kcng4, Kcnh1, Kcnh3, Kcnh5, Kcnip1, Kcnj11, Kcnj12, Kcnj14, Kcnj3, Kcnj4, Kcnj6, Kcnj8, Kcnk1, Kcnk12, Kcnk13, Kcnk15, Kcnk2, Kcnk3, Kcnk4, Kcnk6,
Kcnk9, Kcnma1, Kcnmb4, Kcnn1, Kcnn2, Kcnq2, Kcnq3, Kcnq4, Kcnq5, Kcns1, Kcns2, Kcns3, Kcnt1, Kcnv1, Kctd1, Kctd12, Kctd15, Kctd21, Kctd8, Kdelr3, Kdg4, Kdr, Keap1, Khdrbs2, Kif12,
Kif1a, Kif26a, Kif3a, Kif7, Kirrel3, Kiss1, Kit, Kl, Klf4, Klhdc1, Klhdc2, Klhdc8a, Klhl1, Klhl14, Klhl15, Klhl23, Klhl30, Mafa, Klrg2, Kndc1, Kremen2, Krt1, Krt18, Krt8, Krt83,
Ky, L3mbtl3, L3mbtl4, Lad1, Lamc2, Lamc3, Lancl3, Larp6, Lats2, Lbh, Lbx1, Lbx2, Lef1, Lemd1, Lepr, Lfng, Lgals12, Lgals3, Lgi2, Lgi3, Lgi4, Lgr5, Lgr6, Lhfpl2, Lhfpl3,
Lhfpl4, Lhx1, Lhx2, Lhx4, Lhx5, Lhx6, Lhx8, Lhx9, Limch1, Lin7a, Lipg, Tbx1, Lmf1, Lmo1, Lmo2, Lmx1a, Lmx1b, Lonrf3, Lox, Loxl1, Loxl3, Lpar1, Lpar3, Lpgat1, Lpl,
Lrat, Lrrn4, Lrfn2, Lrfn5, Lrg1, Lrig1, Lrp1b, Lrp2, Lrp3, Lrp8, Lrrc10, Lrrc26, Lrrc32, Lrrc3b, Lrrc4, Lrrc7, Lrrc8c, Lrrfip1, Lrrk1, Lrrk2, Lrrn1, Lrrn2, Lrrtm1, Lrrtm3, Lsamp,
Lst1, Ltb, Ltb4r2, Ltbp2, Ltbp3, Ltbr, Ltk, Luzp2, Ly6h, Lyl1, Lyn, Lypd1, Lysmd2, Lyzl4, Lyzl6, Fez1, Mab21l1, Mab21l2, Macf1, Mad2l2, Mael, Maf, Mafb, Mal, Mal2,
Malt1, Mamdc4, Mamld1, Man1c1, Man2a1, Mansc1, Map3k5, Map3k8, Gckr, Map6d1, Mapk12, Mapk14, Mapk15, Mapk8ip1, Mapkapk2, Ebf3, Mapt, Marcks, Mark1, Marveld3, Matk, Matn4, Mbnl1, Mboat1, Mc4r,
Mcam, Mcc, Mchr1, Mcoln1, Mctp1, Mdfic, Mdga1, Mdga2, Mecr, Megf11, Meis1, Meis2, Meox2, Mesp1, Mesp2, Metrnl, Mfap3l, Mfhas1, Mgat4b, Mgll, Micall1, Mixl1, Mkx, Mlf1, Mllt10,
Mllt3, Mlx, Mlxipl, Mmp14, Mmp15, Mmp17, Mmp24, Mn1, Mnx1, Mocos, Morc4, Moxd1, Mpdz, Mpg, Mpp3, Mpped1, Mras, Mrc2, Mrpl34, Mrps23, Mrs2, Mms19, Msc, Msi1, Msrb3,
Msx1, Msx2, Mthfsd, Mtmr10, Mto1, Mtus1, Mtx1, Muc1, Muc5b, Mxi1, Myb, Mycbp2, Myl3, Mynn, Myo16, Myo5b, Myod1, Myrip, N4bp2l1, N4bp2l2, Nab1, Nab2, Nae1, Nags, Nanos3,
Nap1l5, Nat8l, Nav1, Nav2, Nbea, Ncald, Ncam1, Ncam2, Ncan, Ndn, Ndrg1, Ndufa13, Nebl, Necab1, Nefh, Nefl, Nefm, Negr1, Nell1, Nell2, Nes, Neto1, Neto2, Neurod1, Neurod2,
Neurog1, Neurog2, Neurog3, Nexn, Nfatc1, Nfatc2, Nfe2l3, Nfia, Nfib, Nfil3, Nfix, Nfkb1, Nfkbie, Ngef, Ngf, Ngfr, Nherf1, Nherf4, Nhlh2, Nhs, Nin, Ninj1, Nkain2, Nkain3, Nkd1,
Nkd2, Nkx1-2, Nkx2-1, Nkx2-2, Nkx2-3, Nkx2-4, Nkx2-5, Nkx2-6, Nkx3-1, Nkx3-2, Nkx6-1, Nkx6-2, Nlgn1, Nlrp6, Nod1, Nog, Nol3, Nol4, Nos1ap, Notch2, Notum, Npas1, Npas2, Npas3, Npb,
Npdc1, Nphs2, Npnt, Nppc, Npr1, Npr2, Npr3, Nptx1, Nptx2, Nptxr, Npy, Npy2r, Nr2e1, Nr2f1, Nr2f2, Nr3c1, Nr3c2, Nr4a2, Nr4a3, Tec, Nr5a1, Nrap, Nrarp, Nrcam, Nrg3, Nrgn,
Nrip1, Nrip3, Nrk, Nrn1, Nrp1, Nrp2, Nrxn2, Nsg1, Nsmaf, Nsun7, Nt5c1a, Nt5e, Nt5m, Ntf3, Ntn1, Ntn4, Ntng1, Ntng2, Ntrk1, Ntrk2, Ntrk3, Ntsr1, Ntsr2, Nuak1, Nudt4,
Nxn, Nxph1, Nxph4, Oaf, Obsl1, Ocln, Olfm1, Olfm2, Olig1, Olig2, Olig3, Onecut1, Onecut2, Onecut3, Opalin, Opcml, Oprd1, Id3, Osbpl6, Osmr, Osr1, Osr2, Otop1, Otp, Otud7a,
Otx1, Otx2, Ovol1, Ovol2, Oxt, Oxtr, P2rx5, P2ry1, P2ry2, P2ry6, P4ha2, Pacsin1, Pank4, Panx1, Panx2, Papolb, Pag1, Pappa, Paqr4, Paqr5, Paqr9, Pard3b, Pard6g, Parp12, Parp8, Parva,
Pax1, Pax2, Pax3, Pax4, Pax5, Pax6, Pax7, Pax8, Pax9, Pbx3, Pbx4, Pcdh1, Pcdh10, Pcdh11x, Pcdh17, Pcdh18, Pcdh19, Pcdh7, Pcdh8, Pcdha1, Pcdha10, Pcdha11, Pcdha12, Pcdha2, Pcdha3,
Pcdha4, Pcdha5, Pcdha6, Pcdha9, Pcdhac2, Pcdhb3, Pcdhb4, Pcdhb5, Pcdhga10, Pcdhga11, Pcdhga12, Pcdhga5, Pcdhga8, Pcdhga9, Pcdhgb2, Pcdhgb4, Pcdhgb5, Pcdhgb6, Pcdhgb7, Pcdhgc4, Pcdhgc5, Pcgf1, Pcsk2, Pcsk9, Pdcd2,
Pde10a, Pde11a, Pde1b, Pde3a, Pde3b, Pde4a, Pde4dip, Pde5a, Pde6c, Pde8a, Pdgfa, Pdgfb, Pdgfra, Pdgfrb, Pdia2, Pdia5, Pdlim2, Pdlim4, Pds5b, Pdx1, Pdxk, Pdzrn3, Pear1, Peli2, Per2,
Perp, Pex2, Pex6, Pfdn4, Pfkfb3, Pfn3, Pgbd5, Pgk1, Pgls, Pgm5, Pgr, Phactr2, Phf13, Phf19, Phf2, Phkg1, Phlda1, Phlda2, Phldb1, Phldb2, Phldb3, Phox2a, Phox2b, Phpt1, Pigq,
Pigt, Pigz, Pik3ap1, Pik3cd, Pim1, Pip4k2a, Pip5k1b, Pitpnm1, Pitpnm3, Pitx1, Pitx2, Pitx3, Piwil4, Pkdrej, Pkib, Pknox2, Pkp1, Plagl1, Plcb1, Plcl1, Plcl2, Plcxd3, Pld5, Plekha2, Plekhg3,
Plekhh2, Plekhh3, Plekho1, Plk2, Plk3, Pllp, Plscr4, Plxna2, Plxna4, Plxnc1, Plxnd1, Pmaip1, Pmepa1, Pnma2, Podn, Podxl, Podxl2, Pogk, Rbp4, Polr3gl, Pon2, Popdc1, Popdc3, Pou2f3, Pou3f1,
Pou3f2, Pou3f3, Pou3f4, Pou4f1, Pou4f2, Pou4f3, Pparg, Ppargc1b, Ppbp, Ppfia2, Ppic, Ppl, Ppm1e, Ppm1h, Ppm1l, Ppp1r14c, Ppp1r16b, Ppp1r1b, Ppp1r3d, Ppp1r9b, Ppp2r2b, Ppp2r2c, Ppp2r5a, Ppp2r5d, Ppp3ca,
Ppp3cc, Prdm12, Prdm13, Prdm14, Prdm16, Prdm6, Prdm8, Prdx5, Mbp, Prickle1, Prickle2, Prima1, Prkag2, Prkar2a, Prkca, Prkce, Prkch, Prkcq, Prkd1, Prkg1, Prkg2, Rax, Prlhr, Prm1, Prm2,
Prm3, Prmt8, Prok2, Prokr2, Prom1, Prox1, Prpf4b, Prph, Prr15, Prr16, Prr18, Prrx1, Prrx2, Prss12, Prss23, Prtg, Psmb8, Psmb9, Ptch1, Ptchd1, Ptf1a, Ptgdr, Ptger1, Ptger2, Ptger3,
Ptger4, Pthlh, Ptk2, Ptpdc1, Ptpn14, Ptpn5, Ptpn9, Ptpra, Ptprb, Ptpre, Ptprj, Ptprm, Ptpro, Ptprt, Ptpru, Ptprz1, Ptx3, Pvalb, Pxdn, Pmp22, Pygo1, Rab15, Rab20, Rab27b, Rab2a,
Rab31, Rab3b, Rab3ip, Rab40b, Rab6b, Rab8b, Rai1, Rai2, Ralyl, Ramp1, Ramp2, Rap1gap, Rap1gds1, Rap2b, Rapgef3, Rapgef4, Rarb, Rasef, Rasgef1c, Rasgrf1, Rasgrf2, Rasl10a, Rasl11a, Rasl12, Rassf10,
Rassf5, Raver2, Rbm24, Rbm28, Rbpjl, Rcor1, Rcsd1, Rdh10, Reep1, Reln, Rem1, Rerg, Ret, Rftn1, Rfx4, Rgl1, Rgl3, Rgma, Rgmb, Rgs10, Rgs11, Rgs20, Rgs6, Rgs7, Rgs7bp,
Rgs8, Rgs9bp, Rhbdf1, Rhbdl3, Rhob, Rhobtb1, Rhobtb3, Rhoj, Rimbp3, Rims1, Rims2, Rims4, Rin3, Cck, Ripk4, Ripply2, Ripply3, Rnd3, Rnf103, Rnf128, Rnf130, Rnf144a, Rnf150, Rnf152, Rnf180,
Rnf220, Rnf39, Rnf6, Rnf8, Rnpep, Robo2, Rom1, Ror1, Ror2, Rora, Rorb, Rorc, Rpl30, Rpl7, Rprm, Rprml, Rps12, Rps6ka4, Rrad, Rragd, Rreb1, Rrs1, Rspo1, Rspo2, Rspo3, Rspo4, Rsrc1,
Rtkn, Rtn1, Rtn4r, Rtn4rl1, Rtn4rl2, Rufy4, Runx1, Runx1t1, Rusc2, Rxfp3, Rxra, Rxrg, Ryr2, Cabp1, S1pr1, Sall3, Samd14, Samd5, Satb1, Satb2, Sav1, Scamp1, Scara3, Scarf2, Sccpdh,
Scmh1, Scn1b, Scn3b, Scn4a, Scn4b, Scn5a, Scn8a, Scnn1a, Scnn1b, Scrt1, Scube1, Scube2, Scube3, Sdc1, Sdc3, Sdk1, Sdk2, Sema3c, Sema3d, Sema3f, Sema5a, Sema5b, Sema6a, Sema6b, Sema6d,
Sema7a, Serinc2, Serinc3, Serpine2, Sertad4, Sesn1, Sez6, Sez6l, Sfmbt2, Sfrp1, Sfrp2, Sfrp5, Sftpc, Sp5, Sgcb, Sgcz, Sgk3, Sgpp1, Sgpp2, Sh3bp5, Sh3pxd2b, Sh3rf3, Shank2, Shank3, Shc2, Shc3,
Shc4, She, Shh, Shisa2, Shisa3, Shmt2, Shox2, Shroom1, Shroom3, Siah2, Sidt1, Sidt2, Sim1, Sim2, Sirpa, Sirt1, Six1, Six2, Six3, Six5, Six6, Slc10a4, Slc12a5, Slc13a3, Slc13a5,
Slc16a12, Slc16a14, Slc16a2, Slc16a8, Slc16a9, Slc17a7, Slc18a3, Dda1, Slc1a1, Slc1a2, Slc1a6, Slc22a17, Slc22a23, Slc22a3, Slc22a4, Slc22a7, Slc23a3, Slc24a2, Slc24a4, Gda, Slc25a21, Slc25a29, Slc25a4, Slc26a4, Slc26a8,
Slc27a1, Slc2a13, Slc30a10, Slc30a2, Slc30a3, Slc30a4, Slc32a1, Slc34a2, Slc35d3, Slc35f1, Slc35f2, Slc35f3, Slc36a4, Slc38a3, Slc39a8, Slc41a2, Slc43a1, Slc44a5, Slc45a3, Slc47a1, Slc47a2, Slc4a4, Slc5a1, Slc5a8, Slc67a1,
Slc6a1, Slc6a11, Slc6a17, Slc6a2, Slc6a4, Slc6a5, Slc7a10, Slc7a14, Slc7a1, Slc7a2, Slc7a8, Slc8a3, Slc9a2, Slc9a3, Slc9a5, Slc9a7, Slco2a1, Slco3a1, Slco5a1, Slit1, Slit2, Slit3, Slitrk3, Slitrk4, Slitrk5, Smad3,
Smad6, Smad7, Smad9, Smarca2, Smarcd3, Smoc2, Smo, Smpd3, Smug1, Snap91, Sncaip, Sncb, Sned1, Snph, Sntb1, Sntg1, Snx22, Snx24, Snx33, Snx7, Soat2, Sobp, Socs1, Socs7, Sorcs1,
Sorcs2, Sorcs3, Sost, Sox1, Sox11, Sox13, Sox17, Sox18, Sox21, Sox3, Sox30, Sox4, Sox6, Sox7, Sox8, Sox9, Sp8, Sp9, Spata3, Speg, Spen, Sphk1, Spock1, Spock2, Spock3,
Spon1, Sprn, Spry1, Spry4, Spryd3, Spsb1, Spsb4, Srd5a2, Srf, Srp68, Srrd, Ssbp2, Sstr1, Sstr2, Sstr4, St3gal1, St3gal5, St3gal6, St6gal2, St6galnac5, St8sia1, St8sia2, St8sia3, St8sia4, St8sia5,
St8sia6, Stac, Stac2, Stambpl1, Stard10, Stard3, Stat5a, Stat5b, Stau2, Stbd1, Stc2, Stk32c, Stk39, Stox2, Strn, Stx17, Stxbp5, Stxbp6, Susd3, Susd4, Susd5, Sv2b, Svep1, Sycp2, Syn2,
Sync, Syne2, Synpo, Sypl2, Syt10, Syt12, Syt16, Syt2, Syt6, Syt7, Tac1, Tacr1, Tacr3, Tacstd2, Tal1, Tap1, Tbc1d1, Tbc1d24, Tbc1d4, Tbc1d9, Tbkbp1, Tbr1, Tbx15, Tbx18, Tbx2,
Tbx20, Tbx21, Tbx3, Tbx4, Tbx5, Tcea2, Tcerg1l, Me1, Tcf12, Tcf21, Tcfl5, Tdrd1, Tdrd6, Tdrkh, Tead4, Tesc, Tex22, Tfrc, Tgfb1, Tgfb2, Tgfbi, Tgfbr1, Tgfbr2, Tgfbr3, Tgif2, Thap3,
Thbd, Thbs4, Thpo, Thrb, Thsd7b, Tiam2, Tifa, Tigd5, Timm22, Timp2, Tiparp, Tjp1, Tle1, Tle2, Tll1, Tll2, Tlx1, Tlx2, Tlx3, Tm6sf1, Tmbim4, Tmc7, Tmcc2, Tmcc3, Tmco6,
Tmeff2, Tmem102, Tmem108, Tmem117, Tmem132d, Tmem132e, Tmem151a, Tmem158, Tmem163, Tmem171, Tmem181a, Tmem192, Tmem215, Tmem54, Tmem59l, Tmod1, Tmod2, Tmprss2, Tmtc1, Tnfaip2, Tnfaip8, Tnfaip8l3, Tnfrsf11a, Tnfrsf13c, Tnfrsf19,
Tnfrsf21, Tnfsf13b, Tnp2, Tnrc18, Tns4, Tnxb, Tob1, Tor3a, Tox, Tox3, Tpbg, Tpm1, Tpm2, Tpp1, Tppp, Trabd, Tradd, Traf5, Tram1l1, Trhde, Trib1, Trib2, Trim36, Trim44, Trim47,
Trim58, Trim62, Trim65, Trim9, Trio, Trpc3, Trpc5, Trpc6, Trpm6, Tsc22d2, Tsc22d3, Tshr, Tshz1, Tshz2, Tshz3, Tspan12, Tspan18, Tspan31, Tst, Ttc38, Ttc39a, Ttc39c, Ttll9, Tub, Tuba8,
Tubb3, Tusc1, Twist1, Twist2, Txndc11, Uap1l1, Uba5, Ubash3b, Ube2e1, Ube2j1, Ube2l3, Ube2m, Ube2q2, Ube2w, Ubtd1, Ucn, Ufsp1, Ugt1a1, Uhrf2, Ulk2, Unc13b, Unc5a, Unc5b, Unc5c, Unc5d,
Unc93b1, Uncx, Upf1, Usp25, Usp3, Usp43, Ust, Uts2r, Vamp5, Vash1, Vash2, Vav1, Vav3, Vax1, Vax2, Vcan, Vdr, Vegfa, Vegfc, Vgf, Vgll2, Vim, Vipr1, Vipr2, Vldlr,
Vps13a, Vps13c, Vps25, Vsig2, Vstm2a, Vstm2b, Vstm2l, Vsx1, Vsx2, Vtn, Vwa2, Vwc2, Wac, Wdr54, Wdr86, Wee2, Whrn, Wipf1, Wiz, Wnk2, Wnt1, Wnt10a, Wnt10b, Wnt11, Wnt16,
Wnt2, Wnt2b, Wnt3, Wnt3a, Wnt4, Wnt5a, Wnt5b, Wnt6, Wnt7a, Wnt7b, Wnt9a, Wnt9b, Wscd1, Wscd2, Wt1, Xkr4, Xrcc3, Yaf2, Ybx2, Yif1a, Yif1b, Zar1, Zbtb16, Zbtb7b, Zbtb7c,
Zc3hav1, Zc3hav1l, Zdhhc14, Zdhhc2, Zdhhc22, Zdhhc23, Zeb1, Zfhx3, Zfhx4, Zfp36l1, Zfpm1, Zfpm2, Zfyve21, Zfyve28, Zhx2, Zic1, Zic2, Zic4, Zic5, Zmiz1, Zmynd11, Zmynd15, Znrf4, Zpbp2, Zswim5

Study: PMID:20144788
